GO term: response to amphetamine
Species: Mus musculus
Database: Gene Ontology annotations
Description: Any process that results in a change in state or activity of a cell or an organism (in terms of movement, secretion, enzyme production, gene expression, etc.) as a result of an amphetamine stimulus. Amphetamines consist of a group of compounds related to alpha-methylphenethylamine.
Identifier: GO:0001975
Parent terms: is a response to amine
Aspect: biological process
Evidence codes: IEA electronic annotation; IGI genetic interaction; IMP mutant phenotype; ISO sequence orthology

Genes annotated directly (24):
- Grin1 (glutamate receptor, ionotropic, NMDA1 (zeta 1)): acts upstream of or within, IMP PMID:15467708; IMP PMID:16638606; IGI with Drd1 PMID:21368124
- Slc1a1 (solute carrier family 1 (neuronal/epithelial high affinity glutamate transporter, system Xag), member 1): involved in, IMP (part of locomotory behavior; part of gene expression) PMID:28507136
- Edn1 (endothelin 1): involved in, IMP (part of noradrenergic neuron differentiation; part of heart development) PMID:24875861
- Grin2a (glutamate receptor, ionotropic, NMDA2A (epsilon 1)): acts upstream of or within, IMP PMID:15731593
- Drd2 (dopamine receptor D2): acts upstream of or within, IGI with Drd3 PMID:12097513; IGI with Drd1 PMID:12097513; IMP PMID:18486343; IMP PMID:12476322 | involved in, IEA
- Oxtr (oxytocin receptor): involved in, ISO
- Drd4 (dopamine receptor D4): acts upstream of or within, IMP PMID:9323127 | involved in, IEA
- Drd1 (dopamine receptor D1): acts upstream of or within, IMP PMID:10222120; IMP PMID:10661513; IGI with Drd5 PMID:11823893; IGI with Drd2 PMID:12097513; 5 more | involved in, IEA
- Ppp1r1b (protein phosphatase 1, regulatory inhibitor subunit 1B): acts upstream of or within, IGI with Pde1b PMID:17010100; IMP PMID:18496528
- Slc18a2 (solute carrier family 18 (vesicular monoamine), member 2): acts upstream of or within, IMP PMID:9275230
- Nr4a2 (nuclear receptor subfamily 4, group A, member 2): acts upstream of or within, IMP PMID:12385813
- Gnal (guanine nucleotide binding protein, alpha stimulating, olfactory type): acts upstream of or within, IMP PMID:11404425
- Asic1 (acid-sensing ion channel 1): acts upstream of or within, IMP PMID:25828470
- Drd5 (dopamine receptor D5): acts upstream of or within, IGI with Drd1 PMID:11823893 | involved in, IEA
- Pde1b (phosphodiesterase 1B, Ca2+-calmodulin dependent): acts upstream of or within, IGI with Ppp1r1b PMID:17010100; IMP PMID:17010100; IMP PMID:17559891
- Drd3 (dopamine receptor D3): acts upstream of or within, IGI with Drd2 PMID:12097513; IGI with Drd1 PMID:12097513 | involved in, IEA
- Adra1b (adrenergic receptor, alpha 1b): acts upstream of or within, IMP PMID:11923452; IMP PMID:12871582
- Nr4a1 (nuclear receptor subfamily 4, group A, member 1): involved in, ISO
- Comt (catechol-O-methyltransferase): acts upstream of or within, IMP PMID:23169629
- Hprt1 (hypoxanthine phosphoribosyltransferase 1): acts upstream of or within, IMP PMID:1432691; IMP PMID:1777100
- Dbh (dopamine beta hydroxylase): acts upstream of or within, IMP PMID:12370425
- Il6 (interleukin 6): involved in, ISO
- Ednra (endothelin receptor type A): involved in, IMP (part of noradrenergic neuron differentiation; part of heart development) PMID:24875861
- Adora2a (adenosine A2a receptor): acts upstream of or within, IMP PMID:11172060

Genes annotated directly: involved in, IEA (13):
Calm1, Calm2, Calm3, Cxcl2, Fosb, Hdac1, Oxt, Ppp1r9b, Ranbp2, Rgs17, Rgs2, Rgs9, Sod1
